Organism: Homo sapiens
Source: Harmonizome dataset JASPAR Predicted Human Transcription Factor Targets 2025
Set type: transcription factor
Association: target gene-transcription factor associations predicted using known transcription factor binding site motifs
Measurement: association by computational motif search

Genes (2500):
LCN6, PRR20E, TMEM87B, H4C15, SPATC1L, TOR1A, PLIN4, ALPP, H3C7, CDH15, TNNI3, SLC39A13-AS1, CDC42EP5, RRM2B, OPN1MW3, UNC13D, FAM25G, POTEF, NPIPA8, CADPS, SBSN, ASMT, TRIM6-TRIM34, LGALS9C, ZSCAN22,
SLC52A3, FXYD6-FXYD2, LITAFD, EHD2, CCDC9, SLC25A6, CCNI, LFNG, C1QTNF1, CHADL, KCNN4, KLC4, LRP5, SLC44A4, SNRPD2, RAB25, ZNF395, LGALS9, PTPN11, ATP6V1E1, GPR173, CLDN9, NAPSA, PSG8, GALP,
LILRA6, NPIPA2, CYP3A7-CYP3A51P, GAL3ST3, HSD17B14, PSMB11, MYL7, ERLN, TANK, NFATC2IP, ZNF738, SBK2, SPDYE2B, SPDYE2, PNPLA2, COASY, UBA2, BRD3OS, MFAP2, SOAT1, PROCA1, DUSP13B, SPDYE1, ANXA8L1, SRRM3,
SLC25A15, ANKRD54, CDH17, RAPSN, SLC25A23, CST3, FZR1, ALPG, TMC4, CACNG6, SHOX, ETFBKMT, SH2D3C, IFITM3, GLOD5, PRNP, RAMP3, NUP214, NUSAP1, GRIFIN, SEMA4B, GPHRA, TCAF2, TELO2, UPF1,
MIA, MDP1, ARL4D, SEC14L3, HSPB1, NODAL, MROH6, FUT2, MYLK3, PPP1R9B, PLOD3, CAMKK2, ADAD2, DPEP2, RRP1B, HM13, TTLL10, IGSF22, FBF1, DAND5, H2BC4, MSL3B, EIF5AL1, CCDC9B, KCNH8,
NANOS1, PRTN3, ANKLE1, DDTL, LTA, SLC7A7, MRPL52, CPNE2, NOTCH2NLB, MTRR, CCZ1B, KLK6, GRID1, FAM236C, OXT, CD209, TNFSF12, TUBB3, BRD1, ABRAXAS2, ZGLP1, SLC44A2, PRPF8, GNG7, CARD9,
QTRT1, PRPH2, HNRNPH3, EP400, UPK3BL1, TMEM114, VPS37B, POTEB3, NMNAT2, SLC48A1, SLC3A1, MUC3B, SLC61A1, MIA3, FCGRT, GP6, ANXA9, IL13, CHEK1, SMIM44, RAD54L, RTP3, WIPF3, PLA2G4D, PIGQ,
GDNF, GDA, ASL, RPS11, CERS1, TRNAU1AP, DIP2B, RBM5, ZNF844, LARP1, MPZ, WDR43, NDUFS8, NBPF10, C1QL1, NUPR1, CALML4, SELENOW, HERC3, RBM6, CRTAC1, CRIP2, MAK16, TMEM184A, PHGDH,
CRACR2B, IFI35, SLC6A4, EXOC3L2, EDA2R, MYO1E, TNFRSF4, ZNF714, TNFSF14, RPL36, KIAA0319L, IFT25, SNAP29, ACD, DEGS1, TATDN2, ATP5F1D, TSGA10IP, UPK1A, NANOG, TTLL12, KLKB1, PXMP2, KNCN, AKR1B10,
ASTL, MED16, CEND1, SYNGR2, MRGPRX3, FAM234A, RASSF7, NPY4R2, TMEM86B, SRGAP2, SEC14L2, SPHK1, CERS4, UBIAD1, CCL25, CRB3, RAET1E, TUBB, TSNAXIP1, DPP7, MIURF, BICRA, CCDC74A, CSRP1, TBXT,
FAM110A, BTBD2, PCBP3, CAMLG, MOGAT3, LONP1, ARAP3, ZG16, RBM14-RBM4, CSTB, CREBL2, COPS7B, CLDN7, BATF2, PFKFB4, RNASE1, DCUN1D2, LARP4, BRIP1, TP53INP2, PIWIL3, NRBP1, CDA, RHOD, MICALL2,
TNFRSF25, NHLRC4, CYP4F8, MAPK14, FERMT3, LYNX1, LYNX1-SLURP2, TOR1B, ARHGAP30, CLDN6, ATG4C, TMEM59L, CRLF1, LRRC8E, PLSCR3, TMEM102, AQP7, PGLYRP4, ARID5A, ANKRD50, EEF1AKMT4-ECE2, PRICKLE1, SAA2, NEIL2, LRIF1,
PIP4K2C, NHERF2, EDF1, CPA4, PRSS54, GINS3, HECTD3, RELB, CYRIA, GUSB, KLF2, EIF4G1, NOTCH3, EVPLL, SACK1E, FOLR2, LRIG1, PITPNM1, MEI1, CHD6, APBA3, CARMIL2, FLII, MIIP, ZNF490,
ELANE, MCTS1, KAT8, ACTRT3, EVPL, PSMD13, SIRT3, RNF125, MMACHC, ESR1, TSPAN15, COX6B2, KLC3, CYP4F12, CLPP, MDH2, CD79B, PMEPA1, PARG, ZNF792, RMDN1, CPNE3, PICK1, CYB5B, FOSL1,
SLC12A3, RPS21-DT, PYDC1, TROAP, GPR132, ITGAM, ZNF160, SAR1A, MAP3K8, MIEF2, COL26A1, POLK, LDB2, TERF2, GTF2H4, PABPN1L, NPIPB15, LCN1, KCTD11, ZNF114, AQP10, BEX2, HNRNPCL4, EDN3, QTMAN,
GNA11, LRRC45, TRIOBP, CHAMP1, RNF39, HRNR, PRSS27, FAM89B, TSPAN14, SMTNL1, SPNS1, MASP2, LCN15, ASAP3, NPFF, DOP1B, SBK1, GOLGA7B, UBE2V2, GAPDH, CABP2, AMDHD1, SFTPA2, APOC4, UBE2Z,
RABEP2, MEX3C, FAM180B, CDPF1, ACP5, LY6L, SLC6A20, DTX2, SHLD1, SLC25A25, PRSS51, VSIR, USP44, BAHD1, TNFRSF17, PQBP1, DBH, TOE1, GET4, CTSW, KLF17, VSIG2, FAT2, TMEM92, VDR,
CIB3, IKZF4, LDHAL6A, ZSCAN4, ENTHD1, TNFRSF10D, ZNF789, ATRN, TMC7, ETHE1, TRIM56, ARL5C, TPBGL, MCOLN3, XRCC3, STK39, OPLAH, INTS3, USP42, MEPE, PSMG3, MATK, INKA1, SNX22, RHNO1,
XAF1, MINDY4, TMEM201, TBC1D10C, ANHX, RAB3IL1, MAF1, KLHL33, ZNF829, ZNF568, TSTD1, COX4I2, LOC390937, MRPL45, RPN1, BCL2L12, TMEM125, ZNF493, TPGS1, GPR160, ADAMTSL4-AS2, RAP1GAP2, FSCN3, EBI3, ILRUN,
RBM44, PWP2, LGR6, SLC27A5, GPER1, GYS1, HECA, MORN3, MT3, OCEL1, MMP28, ATP8B1, CFAP90, GATA1, TMEM175, CLASP2, CEP295NL, IRF9, PPM1F, HORMAD2, RPL6, CCDC159, LMF2, CYP4F3, SNRPD3,
GUCD1, TEKT2, SCAI, OTOA, SNX4, QPRT, RAB6B, HOGA1, SLC29A4, KCNJ11, CRHR2, TIFAB, SLC49A3, CES3, GZMM, GALR3, RGN, ANLN, SYCP2, MUC16, SPSB1, RDH13, TMEM91, TMSB15C, VPS37D,
ASGR1, LTBP3, ZNF394, HOXC8, SOX14, RPH3AL, SFTPD, GOLT1A, SRRM1, FFAR2, PPP4R2, ASPDH, FBXL2, JOSD2, DHX34, LGALS12, ATAT1, ZNF343, ZNF629, FAM171A2, MCM7, RCAN2, REC8, ANKRD40CL, NFE2,
COPZ1, CCM2L, HCST, GPRIN2, SSTR3, FGF19, TNS1, MCEMP1, RUFY4, IGFALS, BAK1, TACC1, BCAS3, SFT2D2, BICDL2, RNASE10, TMEM39B, PLPP6, TSEN2, GRIP2, PKP3, LYPD3, PRAP1, DERL3, FCN3,
FRAS1, AOPEP, APBB3, SLC35A4, FSCN2, RHBDD1, ANKRD65, DYNLT4, EXTL1, UCN, PPP1R27, DHX8, CYP20A1, PRKAA1, POLR2J3, NOM1, ADGRG3, DLK2, FLVCR1, COX10, RASL11A, OLAH, ZFP2, UBE2C, DHPS,
UBB, ZNF573, SECTM1, MTMR14, SLC49A4, CORO1B, CYBA, CRABP2, MOGAT1, REPS1, PRMT1, AKIP1, DENND2B, RPSA2, ITGB2, OR2AT4, ZNF257, RANBP10, NFKBIL1, SLC15A4, GPAA1, APOBEC3H, GM2A, GPAT4, NLGN3,
IL17REL, DPF1, CSF3R, KDM5B, CES4A, FLT1, BCL3, PSMA4, DRG2, CERS6, SPDEF, TIMM50, LASP1NB, DHRSX, RCAN1, RGS9BP, DAG1, PLXNA1, TP53RK, POLR1A, ARMC5, KRTAP10-11, DNHD1, KDF1, IER3IP1,
UCP2, RUMY1, DMPK, MGST2, SERPING1, SLC15A3, PLCB4, C1QTNF5, LMAN1L, MDM2, CD22, PI4KA, TMEM213, TLDC2, PNKD, P2RY8, YIF1B, NYAP1, DPH7, PLEKHA4, TAOK3, PNRC2, FBXL15, LIPG, PPIP5K1,
PTDSS2, LARP4B, GTF2IRD1, ZIK1, ZNF91, SIVA1, NCKAP1, DDX4, ANKRD33, CHEK2, COL16A1, ZNF799, MRPL35, SNAPIN, ARHGEF15, ARF3, CLCF1, PRAMEF26, TLCD3A, NLRX1, CAVIN1, PVALB, RAB11FIP5, PMVK, TXN2,
PVR, NAIF1, SKOR1, PRRC2B, PRAC2, GJB4, APOB, ALG10B, AGMAT, SLC25A37, EIF4EBP3, MXRA7, AXIN2, HPD, CCDC160, MED18, MAPK8IP2, ZNF821, RASL10A, PBX1, INS-IGF2, ZFYVE16, INS, ADAMTSL2, C1QL4,
CCDC89, RAB43, SCGB1C2, FAM193B, ACOT11, SYCP1, PIP5K1A, STT3A, ALKBH7, CDR2L, MAPK15, CABP5, DDA1, ZFP36, ZFYVE21, LIMD1, PLP2, CYP11A1, LRIG3, GP9, WASHC2C, NDUFAF6, MRPS34, MRLN, DRICH1,
PEAR1, SUSD2, ATAD2, STON1-GTF2A1L, NPIPB2, KLHL3, SFTPB, ZSCAN5B, ZNF630, CHMP4B, PTH1R, ANAPC7, SELENOP, TMSB15B, SLC2A4RG, FAM50A, OBSCN, DNAJC11, CORO7-PAM16, IFITM10, EPX, AZU1, THOC3, FRRS1L, NOL12,
BOLA2B, LYPD2, GAK, CIMIP2A, GSDMB, TSPY10, TNIK, GLYCTK, CARNS1, KCNA7, NLRP3, ETV2, GPR155, LRRC3C, SCRT1, CIDEC, NLRP2B, IQANK1, AHNAK2, PPP1R15A, WNT10A, TJP3, SYT16, PDE2A, TTC34,
SLC25A41, RSPH10B, POFUT2, NIBAN3, GPR142, SLC67A1, ARPIN-AP3S2, ARHGAP20, KYAT1, CHD4, CCL22, ITIH5, ONECUT3, MTHFD1L, VDAC2, ZNF524, COX8A, UQCRC1, LCAT, AMH, LIMS1, CORO2B, PRR36, PWWP3A, SAR1B,
GUK1, AIRE, KRTAP5-7, CCM2, LCN10, FKBP5, LGALS7B, RIPK2, PDGFRB, TM7SF2, SF3A2, MAB21L4, MATCAP2, ANKRD30A, HJURP, ITM2C, NIBAN2, DGKE, RHBDD2, TPST2, LAMTOR4, CREM, COA7, SMARCB1, CYP4F11,
NTHL1, PSG2, SPINT4, ITGA5, TMEM82, CBARP, CCL26, CTAG1B, CCL24, ECEL1, CC2D1A, ZNF534, UBE4B, MAFK, PPIE, RSKR, PRX, RCC1L, DPPA2, SYMPK, CD19, TMEM214, FITM1, S100A11, KIFC3,
SMPD3, NIPSNAP1, NPPC, LOC102724560, GGT6, ZNF557, MBD3L3, SNRNP35, P3R3URF, LNCEGFL7OS, TMEM221, JAK3, TMEM176B, POMT1, NACAD, KXD1, PTGES2, DPRX, RORA, CD79A, SGSM3, SHOC1, LAPTM5, VMP1, CARD10,
CCNJL, RFPL1, GPBAR1, STK11, OR10J1, SLCO5A1, SBDS, CRK, RPEL1, CORO1A, PHLDB3, KCNK16, RIOX1, EPCAM, WFDC3, DNTTIP1, RCOR2, KPNA6, CFAP141, SH3TC2, KPNA1, GPATCH1, HMG20B, YBX2, ANGPTL4,
SLC25A42, RBMY1D, TRIM69, PDCD5, NTSR1, SPIB, SCYGR8, ZFR2, SPATA2L, GET3, UPB1, SPMIP10, FBXO6, VSIG8, LYL1, ZNF688, CATSPERG, CLEC11A, ART3, MPP2, RD3, ACAA1, NF2, ADM2, PROC,
WDR55, BCDIN3D, NRAS, EGFL7, MPG, TPPP, STX11, GNPDA1, CDK10, PRMT3, AMER1, PORCN, ADAM19, ZNF736, LRRC75B, GREP1, DENND2A, PPP1R35, RIMS2, PLEKHG5, NDST1, PTGDS, ZNF282, FBXO31, PIGU,
ELF2, MSANTD3-TMEFF1, MVK, TAF10, WIPI2, DIPK1B, OBSL1, RPH3A, BTBD7, HOOK1, DNAH12, NAGA, TFEB, CNKSR1, VPS72, AP4M1, BIRC5, TRIM28, GMPPA, GRHL3, REXO2, SPIN2B, RITA1, SOX13, SMG7,
PFDN5, GEMIN6, BMERB1, ARPC1B, SCNN1D, ANGPTL2, KLHDC7B, BBS5, GPR17, CCT8, DGCR6L, FTCDNL1, LRRC3, COQ6, DDX19B, TRMU, GIPC1, SYTL3, KCP, GFRA2, EBNA1BP2, DPF2, RASAL3, DYNLRB1, STH,
TARBP1, CARD11, FAN1, TIAL1, PIK3R2, CCDC12, ATP5MGL, CYGB, CLDN15, TLR9, LNCOG, SPDYE14, ASB8, WDR88, CCDC117, TMIE, KRT16, CDRT15, DENND1C, KCTD5, VPS26A, TRAPPC6A, MXD3, CYP11B2, TUBA3D,
USP21, EVL, MIGA2, DHDDS, PDCD6, FGF11, CTPS1, POLR2L, IVD, S1PR4, HBZ, CLASRP, TSPEAR, TNKS, METAP2, CTRL, IZUMO4, MOB3A, ARMCX5-GPRASP2, PAGE1, DHX30, CA9, TMEM50B, KLHL26, SLC6A9,
SAC3D1, PEX19, ZHX1, RAMP1, ATOSB, RPL37A, THPO, MYLK2, CEBPG, IGDCC3, LEKR1, MCRIP1, FHOD1, MUC17, SLC16A8, FLYWCH1, DRAM1, RPS7, STARD9, SLC9D1, KCTD21, CHRAC1, MRPL37, NFU1, CSNK2A2,
TMEM215, DNMT3A, RYR1, H1-1, UBXN6, LRRC42, MAOA, CASTOR1, FAM187A, GDPD3, ZNF443, ZNF729, PSMB6, P3H4, UBL4A, TMPRSS4, DEPTOR, TRIM63, RPS8, BAZ2A, NELFCD, DHH, ALG3, EEF1AKMT4, GJC2,
EIF3L, CTSB, ZNF44, KMT5A, MBD1, NME4, ARHGAP33, RPL3, CFAP45, VSTM5, TLCD1, CTSA, LAMP3, PFAS, ZMYND12, SLC25A2, RNF114, MAP3K11, NRIP2, RNF151, SEC14L4, PAM16, CYP3A4, UPP1, TCP11L1,
PPP3CA, MBNL1, POLM, CILP2, SSR2, VCL, MELTF, DEFB103B, ZBTB22, UBE2D4, URGCP, ADAMTS16, ARSI, STRA6, PBX4, TBC1D12, ST6GALNAC6, PHTF1, HSPD1, WNT4, FBXO7, MAP3K12, FBXW5, PIEZO2, URI1,
MAGEA4, ABHD2, CACNG7, MOGS, CACNB1, GDPD2, MRPL16, EXD1, YWHAH, TM4SF5, RNF19B, PNMA5, PCNX3, CDK5RAP3, CFAP36, KCNH6, ALDH3A1, RPAP1, ACVRL1, PHKG2, TERB1, SOS1, NPC2, PLK5, FBXO5,
DSCAML1, CERS2, SAMHD1, DYNC2I1, SPMIP6, FHAD1, MORC3, BEX3, MRPS27, PLOD1, GJA8, VAMP7, FAM240C, DEFB119, LY75-CD302, RHBG, CLSTN1, SAT2, WDR5, LIMK1, FAM47A, WEE1, KRTAP2-2, FERMT1, TUBB4A,
NPIPA3, ZBTB9, B4GALNT4, KLK9, AQP6, MEF2B, BORCS8-MEF2B, PYGM, GRIN2D, KDELR1, OPRK1, LGALS1, UBXN11, TSEN34, NEK6, BEAN1, GPR78, SPACA6, HSPG2, USP12, SPTB, UBE2L5, CENPS-CORT, KRTAP5-2, PHGR1,
TRIM39, TREH, MYBPC2, NAT14, FRMD8, RFPL3, PHKG1, ADIG, ANAPC15, STIP1, RBBP8NL, HERPUD1, LKAAEAR1, PLA2G3, OR6B3, ERO1A, SLC39A13, TSLIG3C, LRRC37A3, CRYBA2, LRRN2, FTL, UROD, SHMT2, BBS9,
SCO2, ACSBG2, DCBLD1, GPR107, FBXO41, S100A12, HPN, LETM2, IL9R, TMEM150B, TNFSF4, FBXO28, RPS26, ZNF845, NCAPH2, KCNK3, NCDN, RGL4, SMAD9, LRRC41, POLE, RCC2, MAGEA1, RAB27A, SLC4A8,
COL11A2, TMEM256, CASTOR2, CD300LF, SQOR, CIMAP1C, NCR2, CORO6, HLA-E, GNG13, SLC5A11, ZZEF1, TSPAN32, MMP21, LNX1, NPAP1, TMEM151A, PRRT4, CRLF3, LY6D, RMND5B, ZSCAN10, LBX1, PPP1R13B, GIMAP8,
NLRP4, ALDH1A3, MBD3L1, ITGB1, CD59, SET, PPY, LRRC75A, UXT, ISCA2, CYB5D2, NUDT7, C1QC, POLD2, MTHFD2, BRWD1, ULK3, MIDN, ZNF71, ZNF652, ZFP57, ADAM8, DOCK6, NDUFAF1, NXNL1,
SMOX, NMRK2, ENG, PTPRA, RRAD, SPIRE2, ASAH2B, TMPRSS9, ZNF578, PTGIR, GTSE1, DOK2, B4GALT2, AK7, PHACTR4, CATSPER4, ATP9A, HLA-DMB, INCA1, OXTR, NT5DC4, TIMP4, NIP7, SPDYE21, TYMS,
XBP1, ZNF761, CHRNB4, RBBP9, MAP3K9, TEX44, PRDM10, STK26, CALY, SNAP47, PPM1K, GSTT2, STK32A, ENGASE, ANKRD26, ZNF605, CHFR, EFNB3, KANSL1, ALKBH2, RUFY2, RALY, SCRG1, SLC7A8, SENP2,
DBN1, PLIN5, FLOT1, BCAM, ZNF219, NOP58, NPHP4, BNC2, ZNF358, TNFSF12-TNFSF13, SPO11, PTK6, UFC1, MYBBP1A, PSORS1C2, BCL2L2-PABPN1, GCC1, MAST2, SOAT2, CDC42EP1, TSPAN16, FUT7, LCN8, FXYD4, HAUS7,
SLC1A6, SFXN1, CPSF2, DDX46, PDE4C, OR9G4, HACL2, BBLN, OXA1L, CPHXL2, MAGI3, OTOF, CDT1, TRIM33, NPY2R, TMEM254, WDR54, NECTIN4, AKAP8L, SMIM33, IFNAR2, MT1M, MCMBP, ZNF107, PLEKHA6,
OR6Q1, SNCG, SPDYE6, ZMYM1, SMARCA4, PGF, AGRP, VKORC1, IL3RA, PFDN6, TARP, CFAP73, PSORS1C1, VENTX, USP24, ZNF687, TXNDC2, SLC4A7, SARS1, PCOLCE, CLEC17A, UNG, CD151, GABARAPL2, SMIM47,
SSBP2, CD5, SYTL4, TULP2, ATG2A, PPP2R5B, PRSS57, HIVEP3, TAMALIN, PEAK1, XPO4, BBS12, MTFR1L, KCNQ2, HDHD3, SLC17A9, GNA15, ZNF211, ACOT2, SPOUT1, BTBD19, PRDX4, PRAMEF20, PLXNB3, COL1A2,
AGRN, PIP5K1B, SRSF7, NPIPA6, SSBP3, CASP14, CYTH1, RPS24, FMNL1-AS1, DMTN, SRXN1, ZNF850, ODF4, HSPA1A, CHST1, PTPN23, GCM2, TAS2R1, MUC2, GAL3ST4, IGF2, MEA1, ARHGAP9, VTCN1, TMEM216,
PFN3, DDX47, NAT9, PAXX, GARIN1B, ZNF592, SAP130, MRPS35, CHST9, FAM184B, PPAN-P2RY11, LINGO1, COPS4, TMEM200B, ASPG, ELOF1, EEF2K, KANK2, FOXO6, SHQ1, MRFAP1, SCN4B, MED19, GPR33, INF2,
CELA2A, FAM3A, MIER1, PRELID3A, DNAI4, EEF1A1, CNOT8, SYCE1, URAD, SLC2A14, NASP, DENND4B, WDR86, ZFP82, LYG1, TMSB10, ARTN, NUDT16, FAIM, MRPL10, RAX, GALNT18, ERVH48-1, RAP1GDS1, HNF1A,
MT4, SSB, PGAM2, IGSF3, IGFBP6, SPDYE8, PSG3, SAMD4B, GMFG, SMCO2, UCMA, ASXL1, PRG2, KAT5, RIPOR1, TCTN2, TSPAN18, LGALS3, SPDYE5, KLHL35, NTN5, NPFFR1, CD52, UQCR11, ADGRB3,
AIFM2, TRAFD1, TMEM223, ZDHHC11, ATP5MC1, LTK, ZNF197, GPR37L1, APOL4, NR4A1, IRF1, RNF138, TRIM75, ASS1, SLC26A1, SLC25A14, MAP4, CDH5, DVL2, RPL7L1, HAT1, SCGB1D4, MFNG, CELA3A, PLEKHG6,
MRPL55, TMEM190, MAD2L2, TCHP, SLURP1, LMBR1, ELMO3, MTFP1, UBA1, CYB561, FHIP2B, SGCB, IFNAR2-IL10RB, NANOS2, PLAT, TTPA, FOXL2, GRIN2C, SYPL2, SLX9, TBC1D9B, CCDC74B, TSSK4, USP35, LILRA5,
ARK2C, RIMS1, ELOVL1, PALM, FXYD2, CALML6, IFI6, ZNF285, MARK4, GPHA2, GAD2, DOK7, OCA2, RNF126, SPDYE4, CSPG4, FECH, ZAP70, ITGA11, LYPD1, KCNK4, HHIP, SRSF3, FPR2, ZNF83,
MEGF6, LPAR5, PEMT, FBXL8, LCE1C, MYO9B, RAPH1, FGFRL1, USP7, KDM4C, OR52W1, SMIM10L2B, MCCC2, SLC25A22, MGARP, TTLL9, DUSP15, SEMA4F, DNAJC22, LPAR2, ZNF410, SUB1, OCIAD2, SLC51A, ZDHHC19,
ACTR3B, B4GALNT1, PRSS33, MAOB, ARL11, TRPC4, KIF22, TBC1D25, KRTAP10-10, FAM241A, SLC16A5, SH3GLB2, OR2V1, INPP5K, ZBED1, RASGRP4, PSMC2, PITHD1, ZNF787, XKR8, PACS2, SLC2A1, PTGER2, ARHGEF35, CLPSL1,
TVP23A, ASCL5, TEKT4, TMEM191C, ZRANB1, ANO8, HSD17B12, TPM2, RARRES2, SGSM1, QRICH1, INSL3, ZNF551, THOC6, STYX, MDM4, PRPF38B, ZFYVE19, CEP97, AARS1, PAFAH2, TPTE2, NICOL1, ANKRD20A1, OR14A2,
FTMT, VPS28, PPP2R5D, TTC19, ZSWIM7, MRPL34, ADARB1, TBC1D8, CNOT11, MED9, KCNMB1, DAXX, GRIN3B, HELZ2, ANXA6, SHISAL1, ZNF569, SLC22A8, ADAMTSL3, PITX1, TRIM65, RRM2, CAB39, NDUFAF4, KPNB1,
MYOZ3, OR10Q1, DYRK4, FAM167B, RPL3L, PRKCSH, ATF7IP, ZNF429, SERPINF1, STRIP1, WDR31, MPP3, FERD3L, TAS2R5, HOXB7, TLX2, RIN1, FMNL3, CSPG5, FAM111B, SYNJ2, KLRG2, CHURC1-FNTB, NBPF11, DELE1,
CHRNA10, IPO9, GRM4, TH, CXCL1, MRGPRE, CABYR, TMEM72, ZNF648, EXOC3L4, ETAA1, CEACAM7, THEMIS2, PPP2R1B, HID1, PLGRKT, SLCO6A1, NUDT19, TMED7-TICAM2, GPRC5C, LMNTD2, AQP8, SPATA22, CCT7, FOXM1,
TULP3, IRAG1, CBX1, TBX1, PARS2, SLC25A10, HES2, AP1S1, KRT86, ARRDC5, MAGEC2, NIF3L1, HYAL2, TBL3, TEX38, NDUFS5, CHORDC1, ZNF169, NSMCE1, UMOD, ZNF750, SMCO1, CAND2, STRIP2, SLC22A12,
ZNF735, CWF19L1, FLNC, PRAMEF4, ARHGEF16, PIH1D1, TBC1D13, ZNF644, MYLIP, PRR33, MUC4, TAF1D, MED17, VAMP8, CD70, CNDP1, HORMAD1, PCCA, BIN2, BHLHA9, RIMBP3C, RIMBP3, DAAM2-AS1, RPS6KB2, MND1,
VRK2, PKN2, PCNX4, SCYGR7, ZNF724, ITPRIPL2, PITRM1, SLC25A3, KIF3C, RPS6KA4, CCL21, SLC71A2, CDKL1, ZNF626, MAST3, SLC6A8, H1-8, ZNF786, SNX29, GKN1, LDLR, SLC4A3, HOXB9, ITGAE, SLC38A10,
GRB10, YWHAZ, GPR161, TSPAN10, CD244, MFN2, ST8SIA3, CYP51A1, TMEM9B, HUWE1, WASHC2A, ZP4, RSL1D1, FAM120A, CDK3, HPRT1, SLC22A4, GPRIN1, GAS2L2, MPRIP, SUPV3L1, SLPI, RNASE7, TMEM101, ACTRT2,
DCAF5, CCL18, NBPF14, ENTPD1, NUB1, CNTNAP3, NOL8, HMGN1, NRCAM, ST6GAL2, SLC29A1, HS1BP3, CENPC, SHISA5, VN1R5, TSEN54, PSMB5, FLOT2, RFXANK, ARFGEF3, TOM1L2, ATCAY, ZNF718, SPACA4, MYH14,
CEBPZOS, SH2B2, HOOK2, PPM1G, SEC14L6, GPNMB, MYH6, BEST2, IL7R, TNFRSF6B, METTL9, ECSIT, VNN1, RPS3A, PTBP3, PRSS36, TINAGL1, L1CAM, YTHDC1, MATN1, CYTH3, DGCR8, VAX2, SAAL1, CHRND,
COLEC11, FZD9, SPZ1, KLF10, TANGO6, PSMD8, EFEMP2, ADAM2, IGF1R, FAM90A26, NRN1L, CYSRT1, HR, CENPP, TMEM41A, MRPL41, OXCT1, GPR32, FAM168A, CDAN1, VWA1, GOLGA8N, SLC4A2, SH3BP4, CDSN,
ITIH3, VPS4A, KLK5, POP7, SORD, DNAJC8, KLHL7, RUVBL2, ASTN2, ZNF558, CASP2, RAB36, LMX1A, TIE1, TNNI2, DHX15, SPRYD3, NLRP7, ZNF148, ZNF260, MMP24, ITPR1, FAM149A, MCAM, PSMA7,
UNC13A, PARL, ALYREF, PPP1R1A, POC1A, PER3, GPR157, RP9, JAG2, C1QA, CD9, FAM219A, OLA1, WAPL, PPDPF, TYW1, RNASET2, SERPINE2, METAP1, PARD3, UEVLD, VAMP2, TMC1, KDM1B, TPMT,
KIAA1328, MMEL1, KRTAP5-11, ELP5, BPIFB4, PTPRCAP, DUSP28, HMGXB4, PLXNB1, CNN2, UBE2I, NOMO3, PON2, ADAT3, DCDC2B, OTOS, CLEC2L, NUP35, PHPT1, TMA7B, DDB2, DCAF4L1, PRSS41, SIGLEC7, CLTCL1,
BCL7A, RAB13, CSF2, VPREB3, PITX3, FASTKD4, OR5C1, CLSTN3, STXBP1, TXLNA, IP6K3, NAT8, OSBPL2, FTSJ1, SMARCD3, VSTM1, LDHA, SPEF2, TLCD2, CASKIN2, HACD3, POLR3A, SCART1, ZNF205, ELAVL4,
RBM4B, GIPR, WTAP, FAM161A, TRIB1, PSD4, PIGB, COX6B1, CD38, LOXL4, SYTL2, MAJIN, PITPNA, MVB12B, WNT8A, YWHAE, TPSG1, SIRAL2, EIF3M, TNFAIP1, NCALD, IGLL5, G6PC1, ALG12, PLP1,
ZNF853, OR10H1, NAIP, RHCE, OR1M1, RAMP2, GMNN, ZNF121, ROPN1L, CD63, GDF2, GOLGA6L25, EMX1, GPX4, SPSB2, THUMPD1, KISS1R, ARHGEF18, TNFSF13, DYRK1B, SPESP1-NOX5, NANOS3, GALT, PAPLN, UBE2J1,
TMEM182, SLC67A2, SYCP3, TNFRSF13C, AACS, UBAP1, CCDC40, ZBED8, ZRSR2, GJB1, MISP, SACK1D, NUP210, THAP10, INAVA, DDX27, RALGAPA2, PCP4L1, GUCA2A, LYSMD2, AP1G1, TMOD2, APLP1, SPA17, LLGL1,
SIGMAR1, GOLGA8Q, BAIAP2L2, TBC1D16, SP7, DTX1, SEPTIN3, RCCD1, PCBD1, GPR6, KCTD19, LRRC36, INO80D, RBM3, HEBP2, RUMY2, TAF1L, BLCAP, WDR70, DNAJC21, KCNMB4, HTR1D, FKBP9, AGXT, TENT2,
ESPNL, NFKBID, BPIFB6, PRR13, FBXL14, REXO4, NPM2, SMAGP, ZNF713, IRF3, ANKRD44, ISYNA1, OTC, RPGR, TMEM70, PLD4, ELOC, CCDC188, FKBP1A, ITGAX, FAM32A, S1PR5, IQCE, NUMBL, S100A9,
LSM5, AVL9, SLC25A20, MYOM3, MLLT11, F2RL3, RPL15, DPY19L2, ASRGL1, CASQ1, HSF4, RIMBP2, FBXO46, SLC25A51, DDB1, SLC5A2, FAAP20, PMPCB, DLL3, PIGL, TUBA3C, HOXA10, EBF4, HOXA10-HOXA9, BCL11B,
ALKBH4, APOF, TGM7, YRDC, GK5, MUCL3, DDX18, ZNF606, CAPN9, LMBR1L, ADGRE5, SMPDL3B, CHST15, CADM3, CDCA8, RAB5B, TENM4, NLRP12, SLC25A5, SLC38A7, ACTL6A, PPP2R2A, SFTA2, RNF8, ARGLU1,
FASN, PLVAP, CMPK1, SLC51B, ATP6V0E1, SERHL2, TRIML2, POLR2G, ZFP90, IRGC, SYDE1, PSG9, PSG7, OR52B6, CACNB3, HYI, PMIS2, ALS2CL, NTRK1, WDR18, MRO, COPZ2, ADAP1, GMPR, ZGPAT,
CYB5R2, IFI30, PSMF1, PTGES, LNC-LBCS, KLF1, POU5F1, PHEX, SULT1A3, CTSL, SEL1L3, CHRNA2, CEP295, PRM2, TMEM121, TSPAN4, INHA, TRRAP, WDR81, SRPK2, PLAC9, NTMT1, SETDB1, CLDN11, EPB41L5,
ARIH2, FXYD5, PRSS38, PDCL3, NR2C2AP, DYNC1H1, PTPN20, SHISA6, LDB3, AGTRAP, N4BP2L1, NCKAP5L, GPS1, FRG1, DLX4, UTP3, SSX4B, ST20-MTHFS, WWC1, GCNT3, MCU, FABP3, PSMD4, ECHDC3, NXPH4,
WFDC12, CDKN2D, TSR3, SLC25A21, GNPTG, GOLGA6L4, NR5A1, IQCK, GDAP2, SSUH2, PSMD5, ARHGAP22, DMKN, PLCD1, DNPH1, UBTF, CCDC88B, TMEM179B, CGAS, SPINT1, PRICKLE3, HLCS, ZC3H7B, CCDC3, ZNF43,
P2RX5, PLIN1, COLEC12, ALDH7A1, PRSS55, FOXL2NB, AXDND1, SYNC, AFG1L, SLCO4A1, FZD8, THUMPD3, LHFPL7, CNBP, ZNF425, LHFPL5, BCKDK, ZNF398, FAM169A, CSF3, CSNK1E, FBXO44, CDKL5, ZIM2, CEACAM21,
PEG3, PNMA6E, WNT7A, BRF1, TCN2, PES1, AZIN1, HDAC11, GOLGA8S, HSD17B4, ENKD1, FCHO1, TAF1C, CNRIP1, RIPK1, COL9A3, ERP29, S100Z, ISY1-RAB43, TMEM11, PLA2G2C, MAP3K20, ARID3A, UNC79, EEF1AKMT2,
DCSTAMP, LMNB2, RGS10, KCNQ5, ARHGAP24, PDE5A, VAX1, SIX5, ZDHHC11B, UBA3, NUP93, GOLGA8T, GOLGA8H, GOLGA8J, PCBP4, HHATL, PURG, WRN, INSYN1, ADRA2A, APMAP, CATSPER3, ATP4B, SERPINB2, NKX1-2,
PARP3, ZNF486, RAB1A, PRAG1, DPAGT1, CBX3, ABL2, RMI1, APOBEC1, GCHFR, UBFD1, GNAL, EARS2, H2BC6, PRR30, CARMIL3, PA2G4, SRMS, HAUS8, RSPH1, WWOX, HOOK3, DUOXA1, SEMA6B, INPP5B,
SNRNP70, DEFB103A, TUBGCP3, TAPBPL, PGLS, TP53I13, SCOC, PROP1, ANKRD62, MT1G, PRDX5, ELK4, MYO18A, TNK2, TFPT, SLC38A12, CCNF, RNF24, UHRF1, HAMP, EFHC2, SMG1, FAM186B, LPAR3, SYCP2L

Gene list: FEZF2
FEZ family zinc finger 2.  (NCBI Entrez Gene Database, 55079)
Link: https://ncbi.nlm.nih.gov/gene/55079
